# Noonan syndrome 13

Organism: Rattus norvegicus
Source: Rat Genome Database disease ontology annotations
Evidence codes: ISO sequence orthology

A Noonan syndrome characterized by developmental delay, variably impaired intellectual development, reduced postnatal growth, and craniofacial anomalies that has material basis in heterozygous mutation in the MAPK1 gene on chromosome 22q11.22, where the mutation enhances phosphorylation of the kinase.

Genes annotated directly (1):
- Mapk1 (mitogen activated protein kinase 1): ISO from OMIM; ISO from ClinVar PMID:20301303

Identifier: DOID:0112161
Synonyms: MAPK1-RELATED CONDITION; NS13
Parent terms: is a autosomal dominant disease; is a Noonan syndrome
